Gene list: hiatus hernia
Species: Homo sapiens
Database: Harmonizome dataset DISEASES Text-mining Gene-Disease Association Evidence Scores
Description: OMIM mapping confirmed by DO. [SN]. (Human Disease Ontology, DOID_12642)
Set type: disease
Association: gene-disease associations from automated text-mining of biomedical literature
Measurement: association by text-mining

Genes (57):
- ATP12A (ATPase H+/K+ transporting non-gastric alpha2 subunit)
- ATP4A (ATPase H+/K+ transporting subunit alpha)
- SNX7 (sorting nexin 7)
- LARS1 (leucyl-tRNA synthetase 1)
- MUSTN1 (musculoskeletal, embryonic nuclear protein 1)
- GAST (gastrin)
- GH2 (growth hormone 2)
- NCOA2 (nuclear receptor coactivator 2)
- EBF2 (EBF transcription factor 2)
- GLMN (glomulin)
- CYP2C19 (cytochrome P450 family 2 subfamily C member 19)
- DERA (deoxyribose-phosphate aldolase)
- LAX1 (lymphocyte transmembrane adaptor 1)
- RETREG1 (reticulophagy regulator 1)
- CYTL1 (cytokine like 1)
- OAZ1 (ornithine decarboxylase antizyme 1)
- ZFPM2 (zinc finger protein, FOG family member 2)
- ERCC6 (ERCC excision repair 6, chromatin remodeling factor)
- TACR2 (tachykinin receptor 2)
- CCM2 (CCM2 scaffold protein)
- CDX2 (caudal type homeobox 2)
- CCK (cholecystokinin)
- TEF (TEF transcription factor, PAR bZIP family member)
- KRIT1 (KRIT1 ankyrin repeat containing)
- FOXF1 (forkhead box F1)
- CTAG2 (cancer/testis antigen 2)
- TMEM51 (transmembrane protein 51)
- HRG (histidine rich glycoprotein)
- GH1 (growth hormone 1)
- GRB7 (growth factor receptor bound protein 7)
- CDX1 (caudal type homeobox 1)
- EBF1 (EBF transcription factor 1)
- GFER (growth factor, augmenter of liver regeneration)
- PAX3 (paired box 3)
- LCT (lactase)
- TAC1 (tachykinin precursor 1)
- ACOT7 (acyl-CoA thioesterase 7)
- GZMM (granzyme M)
- NIPBL (NIPBL cohesin loading factor)
- KRT20 (keratin 20)
- TFG (trafficking from ER to golgi regulator)
- KRT7 (keratin 7)
- TMEM11 (transmembrane protein 11)
- SRI (sorcin)
- RER1 (retention in endoplasmic reticulum sorting receptor 1)
- COL3A1 (collagen type III alpha 1 chain)
- MUC2 (mucin 2, oligomeric mucus/gel-forming)
- PRSS21 (serine protease 21)
- CLEC2A (C-type lectin domain family 2 member A)
- IL31RA (interleukin 31 receptor A)
- NTSR1 (neurotensin receptor 1)
- HTRA2 (HtrA serine peptidase 2)
- PTCH1 (patched 1)
- SHH (sonic hedgehog signaling molecule)
- ACVRL1 (activin A receptor like type 1)
- ENG (endoglin)
- PAX7 (paired box 7)
